# positive regulation of epidermal growth factor receptor signaling pathway (GO:0045742)

Organism: Homo sapiens
Source: miEAA, GO Annotations indirect mature

microRNAs (317):
hsa-let-7a-5p, hsa-let-7b-5p, hsa-let-7c-5p, hsa-let-7e-5p, hsa-miR-1-3p, hsa-miR-101-5p, hsa-miR-106a-5p, hsa-miR-106b-5p, hsa-miR-1199-5p, hsa-miR-1203, hsa-miR-1224-3p, hsa-miR-1224-5p, hsa-miR-1228-3p, hsa-miR-1229-3p, hsa-miR-124-3p, hsa-miR-1245b-5p, hsa-miR-1247-3p, hsa-miR-1249-5p, hsa-miR-1255a, hsa-miR-1255b-5p, hsa-miR-125a-3p, hsa-miR-1262, hsa-miR-1267, hsa-miR-127-5p, hsa-miR-1273h-5p,
hsa-miR-128-3p, hsa-miR-129-5p, hsa-miR-1293, hsa-miR-1295b-3p, hsa-miR-1303, hsa-miR-1306-5p, hsa-miR-130b-5p, hsa-miR-132-3p, hsa-miR-133a-5p, hsa-miR-133b, hsa-miR-1343-3p, hsa-miR-138-2-3p, hsa-miR-140-5p, hsa-miR-143-3p, hsa-miR-146a-5p, hsa-miR-149-3p, hsa-miR-150-5p, hsa-miR-151a-5p, hsa-miR-151b, hsa-miR-155-5p, hsa-miR-15b-5p, hsa-miR-16-5p, hsa-miR-17-5p, hsa-miR-181a-5p, hsa-miR-181b-5p,
hsa-miR-181d-5p, hsa-miR-1827, hsa-miR-185-5p, hsa-miR-186-3p, hsa-miR-186-5p, hsa-miR-188-3p, hsa-miR-18a-3p, hsa-miR-191-3p, hsa-miR-1910-3p, hsa-miR-1913, hsa-miR-1914-5p, hsa-miR-196b-5p, hsa-miR-197-3p, hsa-miR-1972, hsa-miR-203a-5p, hsa-miR-204-3p, hsa-miR-204-5p, hsa-miR-20a-5p, hsa-miR-20b-5p, hsa-miR-21-5p, hsa-miR-210-5p, hsa-miR-211-5p, hsa-miR-216a-5p, hsa-miR-218-5p, hsa-miR-23a-3p,
hsa-miR-24-3p, hsa-miR-2467-3p, hsa-miR-26b-5p, hsa-miR-27b-3p, hsa-miR-2861, hsa-miR-298, hsa-miR-29b-3p, hsa-miR-301a-5p, hsa-miR-301b-5p, hsa-miR-302a-3p, hsa-miR-302a-5p, hsa-miR-302b-3p, hsa-miR-302c-3p, hsa-miR-302d-3p, hsa-miR-302e, hsa-miR-30a-5p, hsa-miR-30b-3p, hsa-miR-30c-1-3p, hsa-miR-30c-2-3p, hsa-miR-3142, hsa-miR-3150b-3p, hsa-miR-3187-3p, hsa-miR-320a-3p, hsa-miR-323a-5p, hsa-miR-324-3p,
hsa-miR-335-5p, hsa-miR-338-3p, hsa-miR-34a-5p, hsa-miR-34b-3p, hsa-miR-3614-5p, hsa-miR-363-5p, hsa-miR-3660, hsa-miR-3663-5p, hsa-miR-367-5p, hsa-miR-3672, hsa-miR-3675-3p, hsa-miR-3689a-3p, hsa-miR-3689b-3p, hsa-miR-3689c, hsa-miR-372-3p, hsa-miR-373-3p, hsa-miR-375-3p, hsa-miR-377-3p, hsa-miR-377-5p, hsa-miR-378a-5p, hsa-miR-3926, hsa-miR-3929, hsa-miR-412-3p, hsa-miR-4252, hsa-miR-4256,
hsa-miR-4257, hsa-miR-4287, hsa-miR-4306, hsa-miR-4311, hsa-miR-4423-5p, hsa-miR-4435, hsa-miR-4436b-3p, hsa-miR-4437, hsa-miR-4448, hsa-miR-4470, hsa-miR-4478, hsa-miR-4483, hsa-miR-449b-3p, hsa-miR-4510, hsa-miR-451a, hsa-miR-452-3p, hsa-miR-4524a-3p, hsa-miR-4524b-3p, hsa-miR-4526, hsa-miR-454-5p, hsa-miR-455-3p, hsa-miR-4632-5p, hsa-miR-4644, hsa-miR-4646-5p, hsa-miR-4649-3p,
hsa-miR-4674, hsa-miR-4685-3p, hsa-miR-4693-3p, hsa-miR-4701-3p, hsa-miR-4701-5p, hsa-miR-4707-3p, hsa-miR-4717-5p, hsa-miR-4719, hsa-miR-4722-5p, hsa-miR-4728-5p, hsa-miR-4731-3p, hsa-miR-4731-5p, hsa-miR-4740-3p, hsa-miR-4747-5p, hsa-miR-4750-3p, hsa-miR-4753-3p, hsa-miR-4755-3p, hsa-miR-4768-5p, hsa-miR-4784, hsa-miR-4786-3p, hsa-miR-4797-5p, hsa-miR-4801, hsa-miR-485-5p, hsa-miR-491-5p, hsa-miR-493-5p,
hsa-miR-495-3p, hsa-miR-4999-3p, hsa-miR-5007-5p, hsa-miR-505-5p, hsa-miR-5089-5p, hsa-miR-512-3p, hsa-miR-5192, hsa-miR-5196-5p, hsa-miR-5197-3p, hsa-miR-519d-3p, hsa-miR-520a-3p, hsa-miR-520b-3p, hsa-miR-520c-3p, hsa-miR-520d-3p, hsa-miR-520e-3p, hsa-miR-520f-3p, hsa-miR-520g-3p, hsa-miR-520h, hsa-miR-524-5p, hsa-miR-526b-3p, hsa-miR-542-3p, hsa-miR-548as-3p, hsa-miR-548s, hsa-miR-5587-5p, hsa-miR-5589-5p,
hsa-miR-5688, hsa-miR-580-5p, hsa-miR-583, hsa-miR-588, hsa-miR-593-3p, hsa-miR-6086, hsa-miR-6127, hsa-miR-6129, hsa-miR-6130, hsa-miR-6131, hsa-miR-6133, hsa-miR-6134, hsa-miR-615-3p, hsa-miR-619-5p, hsa-miR-622, hsa-miR-636, hsa-miR-640, hsa-miR-642a-3p, hsa-miR-642b-3p, hsa-miR-6499-3p, hsa-miR-6500-3p, hsa-miR-6501-5p, hsa-miR-6506-5p, hsa-miR-6511a-5p, hsa-miR-6512-3p,
hsa-miR-6515-3p, hsa-miR-6516-5p, hsa-miR-652-5p, hsa-miR-661, hsa-miR-665, hsa-miR-6719-3p, hsa-miR-6720-5p, hsa-miR-6730-3p, hsa-miR-6731-5p, hsa-miR-6735-5p, hsa-miR-6736-5p, hsa-miR-6742-3p, hsa-miR-6745, hsa-miR-6747-3p, hsa-miR-6748-5p, hsa-miR-6751-3p, hsa-miR-6752-3p, hsa-miR-6754-3p, hsa-miR-6756-5p, hsa-miR-6760-5p, hsa-miR-6762-5p, hsa-miR-6766-5p, hsa-miR-6769a-5p, hsa-miR-6769b-5p, hsa-miR-6776-5p,
hsa-miR-6778-3p, hsa-miR-6779-5p, hsa-miR-6780a-5p, hsa-miR-6783-3p, hsa-miR-6785-5p, hsa-miR-6788-5p, hsa-miR-6790-3p, hsa-miR-6791-3p, hsa-miR-6797-5p, hsa-miR-6799-5p, hsa-miR-6800-5p, hsa-miR-6801-3p, hsa-miR-6807-5p, hsa-miR-6808-5p, hsa-miR-6809-3p, hsa-miR-6810-3p, hsa-miR-6817-3p, hsa-miR-6821-3p, hsa-miR-6829-3p, hsa-miR-6830-5p, hsa-miR-6833-3p, hsa-miR-6836-3p, hsa-miR-6837-3p, hsa-miR-6843-3p, hsa-miR-6845-5p,
hsa-miR-6846-3p, hsa-miR-6848-3p, hsa-miR-6849-3p, hsa-miR-6852-5p, hsa-miR-6859-3p, hsa-miR-6864-3p, hsa-miR-6873-3p, hsa-miR-6873-5p, hsa-miR-6879-5p, hsa-miR-6883-5p, hsa-miR-6884-5p, hsa-miR-6893-5p, hsa-miR-6894-5p, hsa-miR-7-5p, hsa-miR-7106-5p, hsa-miR-7108-3p, hsa-miR-7110-3p, hsa-miR-7154-3p, hsa-miR-7160-5p, hsa-miR-744-3p, hsa-miR-760, hsa-miR-765, hsa-miR-766-3p, hsa-miR-766-5p, hsa-miR-7843-5p,
hsa-miR-7847-3p, hsa-miR-7854-3p, hsa-miR-7973, hsa-miR-8055, hsa-miR-8085, hsa-miR-877-5p, hsa-miR-892b, hsa-miR-9-3p, hsa-miR-9-5p, hsa-miR-92a-3p, hsa-miR-93-3p, hsa-miR-93-5p, hsa-miR-939-3p, hsa-miR-940, hsa-miR-942-3p, hsa-miR-9500, hsa-miR-98-5p
